BTSA1
Homo sapiens, Probes & Drugs

Targets (4):
- BAX (BCL2 associated X, apoptosis regulator): biochemical pActivity 6.6; cellular pActivity 6.56
- CYP1A2 (cytochrome P450 family 1 subfamily A member 2): biochemical pActivity 4.72
- CYP2C9 (cytochrome P450 family 2 subfamily C member 9): biochemical pActivity 5.57
- CYP3A4 (cytochrome P450 family 3 subfamily A member 4): biochemical pActivity 4.53
